# rhog

Organism: Homo sapiens
Source: Harmonizome dataset GeneRIF Biological Term Annotations
Set type: biological term
Association: gene-biological term associations from literature-supported statements describing functions of genes
Measurement: association by literature curation

ras homolog family member G. This gene encodes a member of the Rho family of small GTPases, which cycle between inactive GDP-bound and active GTP-bound states and function as molecular switches in signal transduction cascades. Rho proteins promote reorganization of the actin cytoskeleton and regulate cell shape, attachment, and motility. The encoded protein facilitates translocation of a functional guanine nucleotide exchange factor (GEF) complex from the cytoplasm to the plasma membrane where ras-related C3 botulinum toxin substrate 1 is activated to promote lamellipodium formation and cell migration. Two related pseudogene have been identified on chromosomes 20 and X. [provided by RefSeq, Aug 2011] (NCBI Entrez Gene Database, 391)

Genes (17):
- ARHGEF26 (Rho guanine nucleotide exchange factor 26)
- CDC42 (cell division cycle 42)
- DLG1 (discs large MAGUK scaffold protein 1)
- DOCK4 (dedicator of cytokinesis 4)
- EGFR (epidermal growth factor receptor)
- EZR (ezrin)
- GP6 (glycoprotein VI platelet)
- ICAM1 (intercellular adhesion molecule 1)
- NAV1 (neuron navigator 1)
- PIK3CA (phosphatidylinositol-4,5-bisphosphate 3-kinase catalytic subunit alpha)
- PIK3R1 (phosphoinositide-3-kinase regulatory subunit 1)
- PLEKHG6 (pleckstrin homology and RhoGEF domain containing G6)
- RAC1 (Rac family small GTPase 1)
- RACGAP1 (Rac GTPase activating protein 1)
- RHOG (ras homolog family member G)
- SNX2 (sorting nexin 2)
- TRIO (trio Rho guanine nucleotide exchange factor)
